Organism: Drosophila melanogaster
Source: ChIP-Atlas target genes
Method: ChIP-seq peaks within 1 kb of the transcription start site, averaged over public experiments; at most 1,000 genes are listed

Genes ranked by mean peak score (1000):
ORY, CG17698, Dpm3, Nup44A, ACC, r, Nemp, THADA, Hers, r-l, dmrt93B, smg, CG5087, Fer3, tun, CG8249, CG1907, tacc, Kap3, CG34348, CG10561, Abl, Fitm, AlaRS-m, CG33144,
Pglym78, CG11882, mop, CG3548, ATPsynF, bchs, abd-A, Ufd4, Rtnl1, Or88a, CG12402, TAF1C-like, MESK2, rtv, Dlic, Polr3A, Vha55, Snx3, mdy, CG6966, HDAC4, CG15743, Rfx, CG6044, qkr54B,
Tes, CG3529, Fmr1, fng, Slu7, Pkc98E, Hr78, Scsalpha2, Dys, GstZ1, Ets97D, cic, bol, fand, CG6191, CG45088, Evi5, CG9171, Cirl, CG8642, Galphao, CG12895, aurB, Stam, Meltrin,
Aldh-III, g, spg, Apc, alc, CG8788, CG44286, CG5273, CG11655, capt, Tango14, Socs16D, Dhc64C, Phb2, Tfb5, CG31917, Sik3, CG42855, l(3)L1231, CG3505, Gclc, eIF2Bepsilon, Ocrl, Rac1, Acat2,
Orp8, Ugt316A1, Sfxn2, egl, Camta, Cerk, CG4174, CG13380, csw, CG5644, rdgA, ohgt, e(r), CG12811, nuf, Kap-alpha1, CG14104, CG9175, ND-ASHI, Fum1, ix, CG12384, Mnn1, bbg, ND-49,
mldr, Rpt4, pico, mub, Nup205, atl, Wsck, Vha36-1, dpy, caps, Ypel, ATPsyndelta, dar1, Ccdc58, CG6761, CG16711, LeuRS-m, CG10222, Vinc, p38b, CG9008, woc, flw, Psf3, fal,
Acat1, lace, sas, CG9331, CG6420, CG14244, CG9917, CG32579, red, CG13560, RpS21, CG2991, unk, CG34116, trsn, Pef, bbc, Prosalpha5, cnn, mnb, Sox21b, CG11629, mRpL40, tko, CG3631,
rdx, CG8187, CG3104, Pcd, CG34296, Spx, Rbcn-3A, sbb, Gbeta76C, CG8765, Golgin97, Rbfox1, 312, rgr, Lnpk, CG8159, D19A, CG7386, SNF4Agamma, CG3156, CG18273, Fili, CG42671, Sar1, CycE,
homer, Liprin-alpha, CG1575, caup, CG9922, Pgant5, CG5828, ana2, CG13751, twi, trbd, dmt, VhaAC45, Gnptab, crol, metro, CG13228, CG13218, ValRS, Kdm4B, ssh, ovo, Nmnat, CG9515, Hr39,
Cat, CG42748, Cbl, CG43367, Corp, robo1, Hira, oaf, Slh, Nuak, l(1)G0289, Dcr-2, cib, Usp30, CG16721, Prx6c, Lrch, CLIP-190, MED23, Gmer, Dph1, Alg3, fwe, CkIIalpha-i1, CG14563,
Vha16-1, CG43711, dlg1, kst, Myo10A, Drsl6, Drsl1, Crtc, Argl, eRF1, Su(z)2, CG7059, CAH8, stck, ox, Dgkepsilon, CG8892, CG34126, spin, nvy, CG5969, CG32428, Xrp1, Sema2a, Sh3beta,
Swip-1, EMC5, CG31626, ZnT41F, CG9992, mts, Rack1, RpL41, NaCP60E, Chpf, mys, fs(1)h, CG8321, scrib, E(spl)m4-BFM, w, Ephrin, gry, Non2, Mrtf, CG32276, CG14966, Oda, CG18605, KLHL18,
GCC185, beat-Ia, Pax, CG13085, Alp12, Scr, CG31789, CG10413, UGP, Svip, fus, dikar, Nrt, Sec31, ball, Hsp60A, His2Av, CG12679, yps, cuff, CG13185, Surf4, CG31301, Trl, ArfGAP1,
Trp1, IFT52, COX5B, gkt, Mad, Pak, GramD1B, CG2519, Vha13, Nup58, eIF2Bgamma, MBD-like, CG11178, AP-1mu, Hsp60D, Prat, CG9630, CG17249, Bro, drl, mRpL18, Taz, Cpr, brun, CG2614,
Hs6st, RpL34b, CSN4, CG8726, CG34117, RpLP0-like, 14-3-3zeta, Ugt36A1, Plod, ctrip, CG32104, mRpS6, Cip4, lin-28, Vps2, Exo84, CG30015, CG10738, shtd, crok, Lmpt, CG6583, CG6299, CG6294, P5CDh1,
sd, mid, l(3)76BDm, asf1, Abd-B, vib, fry, MED25, CG16717, Tmf, CG14435, scaf6, Papst2, SPoCk, LanA, CG42809, gek, enok, ClpX, PGRP-LE, tej, bi, Cog4, CG6144, jar,
ex, sni, foxo, Trxr1, wg, mge, GluRS-m, Unc-76, CG16903, TyrRS, CG33158, Hrs, enc, Akt, pst, Sec63, Tsen34, Mgat4a, Uba2, Cds, CG11248, Als2, Rrp46, Irp-1B, CG42697,
CG10927, Vhl, CG9067, nub, Sap130, D19B, CG43293, Tim8, Dbp73D, CG13287, Rbpn-5, Usp8, Trm7-34, Rgl, Flo2, CG32590, CG8728, CG30380, CG30379, bowl, Irbp18, APP-BP1, EMC7, CG8399, CG2841,
plum, par-1, mei-W68, CROT, CG12877, wrd, ck, CG33679, RpS5a, Chchd2, CG10543, Syngr, CG30484, CG1354, CG3655, mei-P26, mim, CheB42c, CG11050, alph, CG31041, Toll-7, CG42688, CG17568, Vps16A,
TrpRS, Nf1, Fpgs1, fzr, CG11122, CG2258, siz, RhoGDI, CG8004, MrgBP, Indy, Ggamma1, loco, Kpc2, hrg, Gnpnat, PolA2, CG31064, PSMG1, CG10979, mor, Hel89B, CG10565, Jupiter, CG14710,
Manf, Cdc42, CG14879, CG10581, Cap-G, CG13326, Mhcl, GCS2alpha, sba, CG31141, Ltn1, Ge-1, CG9300, wake, retn, psidin, PIG-L, CG3356, koko, Wdr37, Phm, Pask, GILT1, Sgf29, RpL29,
Pp1-87B, NANS, SCAR, ATPsynG, Fur1, Spt7, CG15814, CG8132, Golgin245, ewg, CG3777, kat80, Prosalpha4, Btk, c11.1, Ca-Ma2d, CG5886, CG14545, rg, CG15465, opa, ush, Vps24, Suv3, SelT,
gol, Itpr, mRF1, CG9426, puml, TTLL12, HSPC300, CG3163, Pez, Remo, CG8372, CG8360, mtm, Syx7, CG9117, Alp1, alien, CG18661, ana3, CG8839, grsm, dachs, Sbf, wrm2, wrm1,
Grasp65, Cubn2, CG14130, Tnks, RASSF8, Desat1, CG46427, CG17207, CG3808, CG11030, mRpS24, Apc2, CG3223, CG2767, CG11052, PCNA2, CG10366, Unr, SCAP, Vti1b, Vha100-2, nclb, boca, Vps13, Rpe,
CG30016, DPCoAC, CG5180, CG13430, BORCS7, Cyt-c1, cbt, betaCOP, insv, Elba2, Tsp86D, SelR, Pi3K68D, CG4942, CG4911, c12.2, c12.1, pod1, C3G, Srp72, Septin2, Hsp110, beg, Svil, Rpn9,
Hmgcr, Alh, sky, Trpm, Naa60, Dlg5, CG4970, CG9875, CG3500, Hmbs, CG2211, Lk6, Chsy, ps, lectin-22C, fz4, bel, Su(dx), mRpL13, CG10602, roh, eIF2Bdelta, CG30414, mtgo, RpL9,
Nup154, Ack-like, Myo31DF, CG6094, sax, Nop17l, Klp64D, fra, tou, ERR, Atg18a, CG34250, xit, Nf-YC, PolrMT, CG6729, CG14339, ct, blot, Tgi, Atg1, Abp1, mRpL2, Not1, FoxK,
Nt5c, Usp1, Pdk1, stl, imd, Dp1, CycB, SrpRbeta, FBXO11, shot, pum, CG4293, Appl, CG9663, CG3277, Afti, ATPsynE, sens-2, Sema1a, CG3847, trx, CG4709, CG13126, His4:CG33909, His4:CG33905,
His4:CG33903, His4:CG33901, His4:CG33889, His4:CG33887, His4:CG33885, His4:CG33883, His4:CG31611, His3:CG33866, His3:CG33863, His3:CG33860, His3:CG33857, His3:CG33854, His3:CG33851, His3:CG33848, His3:CG33845, His3:CG33842, His3:CG33839, His3:CG33836, His3:CG33833, His3:CG33815, His3:CG33812, His3:CG33809, His3:CG33806, His3:CG33803, His3:CG31613,
bin3, Ttc7, Tsp42Ea, CG30159, Alg10, Mondo, H15, coro, Sec23, MTA1-like, E2f1, Polr1D, clu, mam, sick, CG10600, upSET, Nprl3, p38a, CG6178, Ets96B, CG5805, CG7627, CG32264, pasi1,
MFS10, CG32638, CG15717, l(2)34Fd, Rab14, Ubi-p63E, Pex1, CG7800, ND-30, Dronc, CG6685, CG15812, LanB2, Oseg1, Exo70, lute, gb, CG5815, timeout, hh, CG34308, CG32486, Rs1, RagC-D, PDZ-GEF,
Uba1, CG12773, CG11417, TAF1B, Invadolysin, Cbp20, CG7218, CG4238, Imp, CG32795, Sec16, PAN3, CG1824, Tsp39D, CG4593, CG3032, CG14384, shv, crq, Set2, CG1998, Chmp1, shi, Zw, Ndae1,
Usp5, Snx27, CG43693, BtbVII, CG31121, CG11069, Lipt2, CG14650, noi, Vha26, kibra, Nedd4, Hcs, HDAC3, Edc3, CG45100, Crag, CG12659, Pldn, CG14135, Git, Elp2, Sf3a1, PIG-Wa, Irc,
CG5004, cmet, cana, Sras, ScsbetaG, MICU3, CG14671, CG12746, Tlk, Hsp70Ba, klar, dre4, CanA-14F, CG12896, sud1, bocks, PIG-S, CG8312, CG11168, RpL30, cona, CG14309, Drp1, Galphai, Fer2,
RalGPS, CG9799, Khc, CG33017, Try29F, CG10098, slpr, His3:CG33830, His3:CG33827, His3:CG33824, His3:CG33821, His3:CG33818, CG6428, sesB, Ant2, PIG-O, Fbl6, CG30338, CG1902, Grx5, wcy, TER94, CG4949, Fdh, Dscam1,
CG4596, CG12391, bsd, glec, CG4853, fuss, MED7, Cap-H2, brat, CG10418, UQCR-Q, Cse1, CG7492, CG7110, CG10859, FAM21, CG11180, Lasp, Dab, CG43954, Rel, gcl, CG14767, RpL23A, Srrm234,
Nadsyn, CG7974, CG6051, Klp98A, mbt, fne, CG8441, eIF2alpha, Idh3b, CG7536, CG12236, Ada3, wapl, CG42324, CG32267, CG14971, sqz, ENGase, Claspin, svp, fln, Nca, CG7646, rau, Tbc1d15-17,
Spc105R, RpL35, Rab18, CG11617, erm, Ubc6, garz, CG8841, ktub, Corin, CG1598, sima, CG13014, CG4282, CG30096, pnr, Dysb, CG34417, Lim3, Grip71, Faf2, CG30389, tkv, Trc8, Socs36E,
CG17681, beta4GalNAcTA, LRP1, CG14757, Clamp, Cpr47Eg, porin, SmydA-3, Vha44, Hmgs, orion, CG34404, pcm, Rh5, RN-tre, ND-18, Nup75, MED9, CG42518, Arf6, Surf1, Uqcc1, out, mats, eIF4G2,
Nop56, CG33111, lilli, Rala, Grip128, Capr, CG8353, Alg14, msn, RpL8, CG13784, PEK, CG8155, Plp, Act5C, pasi2, ND-51, CG13994, GstE14, CG4679, par-6, CG8188, RhoGEF3, pdm2, Mccc1

Factor: Elba3 (Early boundary activity 3)
